Gene list: ZR751
Species: Homo sapiens
Database: Harmonizome dataset CCLE Cell Line Gene Expression Profiles
Set type: cell line
Association: gene-cell line associations by differential expression of gene across cell lines
Measurement: gene expression by microarray

High expression (523):
ITPK1-AS1, PP2D1, PYDC1, RPS6KB2, CNIH4, LYPLAL1, GUK1, GPC5, TMEM134, SHOC2, COPS9, PARD6A, BRINP3, ODR4, FLJ38379, SLC39A6, CORO1B, ANTKMT, ALG13, PNPLA4, SMIM19, NENF, PSMA2, SLC66A3, BPNT1,
ELP2, GGPS1, ANKRD13D, ACOT6, CYP2B7P, ABCC12, MALRD1, VTCN1, NAT1, METRN, EFCAB11, TOP6BL, FSAF1, NME3, PPA2, IARS2, LSM5, XBP1, PPP2R5A, COXFA4, PRR15L, TOM1L1, STRA13, NVL, MYRFL,
PLIN1, DSCAM-AS1, PLEKHS1, LOC100506354, ZMAT1, LOC284294, HEATR4, FSIP2, LAMTOR2, SPOPL, OXLD1, LMTK3, ERI2, RERG, BOLA1, MB, TMEM128, THAP6, TIMM17A, JKAMP, LINC00467, SERHL2, SCGB2A2, SCGB1D2, ZP2,
PGR, KIFC2, ARGLU1-DT, LRRC23, MAFG-AS1, ESCO1, GGCT, TRIM11, RRP15, LOC100505938, TRAF5, SLC25A18, IL1RAPL2, DEGS2, RUSC1, AIP, SULT1A2, DCXR, LOC100506813, LOC100131347, PIP, RDH13, DDX59, FAM47A, LGALS8,
LRRC37A3, FUNDC1, PXMP4, NDUFAF8, POLI, FAM66C, SSH3, TAF5L, MRPL55, CBX3, DPM3, GIN1, TC2N, GNPAT, ARFIP2, ZFYVE19, RAB40C, FMO9P, ATP5ME, SYAP1, TBK1, RAD9A, ANGEL2, ZNF12, TLR5,
ZBTB42, NUBP2, TSNAX, THRSP, CLTC-IT1, PLEKHA8, ZNF687, GOLGA7, CSAD, UBL3, PEX11A, S100A14, DCTN6, RAD51AP1, ESR1, MPHOSPH6, ERGIC2, ARID4B, REEP5, NUDT6, LOC100505942, EFNA3, IL20, TPM3, CREB3L4,
LARGE1, MMEL1, WDR26, VDAC3, C18ORF21, ZBTB41, CASP7, ALG10B, SPDEF, LOC100505666, LTAP1, H2AJ, HPX, SCOC, JMJD4, ARV1, FOXI1, C1orf35, DENND1B, RAB11A, ABCC11, MBD2, KCTD3, DCD, TFAP2B,
NDUFS8, DECR2, BTBD8, KRCC1, JTB, LSM1, LDAF1, MYL12B, BLOC1S2, MAB21L4, SNX13, LAMTOR3, SCYL3, COG4, NEK2, SNRNP25, ALDH3B2, SYCE1L, BBIP1, KICS2, HAGHL, NR2E3, BCAS1, LRTOMT, NANS,
C17orf67, HID1, LOC100507156, PP12719, LINC00052, C1orf115, SLC5A9, NUDT16L1, SNAP47, CRISP3, OTOR, GREB1, PRSS27, BLZF1, CCT6B, ISOC1, RBM20, ESRP2, KREMEN2, LRRK2, RAB18, C2orf15, MAGOHB, PAFAH2, TMEM86A,
BROX, CHMP5, RAB26, METTL23, SRARP, AGR2, ERVK13-1, GUCD1, ARF1, LINC01588, CTPS2, DBI, SPSB2, SLC35A3, IMPACT, IRX5, RHOT1, EIF2D, SLC39A11, BAG4, TOMM20, CNOT2, ABCC13, RBM4, PCAT6,
NDUFS4, ATP6V1G1, IL17RE, TRPS1, AGGF1, GPBP1, GTF2A2, RAB27B, PRXL2A, CCDC126, AIMP1, KATNAL2, MUCL1, AVIL, TOMM7, TTC39A, BICDL2, SLC26A3, PARK7, OAZ3, FBXO28, SNAPIN, RAB3GAP2, HCN3, DCPH1,
PPT1, SMYD2, SYNE4, AGR3, TVP23A, HSCB, CLEC3A, EFNA4, SLC25A16, LPCAT3, CYB5A, LRRC75B, NMRAL1, STARD10, FOXA3, WDR73, NHERF1, ATP6V1B1, LOC100130964, EPN3, TSEN54, TAX1BP1, SLC25A29, FKBP4, COPS4,
KITLG, COG2, GSKIP, HOXC9, RAB4A, GNG13, FBXO15, ENPP5, IFT74, ACTR6, LHX4, TRAPPC13, C11orf40, RPA3, MRPL53, PDXDC1, PDCD4, MRPL58, CNTD1, LOC100507424, PHEX, CRIP1, LRRC31, BLVRA, BPI,
TSPAN31, PRLR, DNAJB14, C1orf220, SPSB3, TRIQK, DYNLRB2, ADIPOR1, SPDYE1, UNKL, AZGP1, C8orf34, PLPP5, ZNF267, SELENOP, ARL1, KLRF1, FLYWCH2, ZNF396, TSPAN13, MIR3936HG, TDO2, DNASE1, MED21, ACSM1,
SCGB2A1, TSTD1, PYROXD1, DKFZP586I1420, LRRCC1, SLC35A1, HAGH, DPH3P1, GOLGA5, AMELX, CYP4Z2P, ADGRE3, CCDC121, YEATS4, MRPL46, SUSD4, FRMD1, TOB1, CRYM, TPT1, CHRM1, ZNF692, FLVCR1-DT, TRIM3, WWP1,
BPIFB1, CENPL, MYOC, PRMT7, TTC36, METTL25, MRPL40, ASB11, CRBN, ERP27, COPS2, KIAA0825, PEX11B, CCDC57, PSMA4, GPX4, IFITM10, ATP23, PCP2, KIAA0232, NDUFB6, SERTAD3, ETNK2, EPB41L5, WDR20,
CFAP53, UBE2T, TCFL5, PHB2, GLIPR1L1, HOXC6, KCTD6, RAB29, C2orf76, APOC1P1, FDPS, GP6, COQ5, KMT5B, COIL, ZNF695, POLD4, CCT5, MTR, ADPRHL1, COMMD10, PELI3, TNNI3, UFD1, SEC11A,
BID, MCEE, PSMD4, ST6GALNAC2, DCTPP1, KLHDC9, ACOT4, ZNRF2, TFF1, VPS41, C1orf56, RELL2, RSL1D1, PAX7, C2orf72, FAM204A, TSFM, FOSB, MIR23AHG, MST1, CYP4B1, FAM221B, AMZ2, PHKB, DNAJC1,
CDC42SE1, NDUFB1, MTARC2, LOC441204, SYT12, KTN1, CIAO2A, SUMF1, RIIAD1, HOMER1, RCOR3, SELENOW, TMEM9, KRABD5, LOC90834, PPP1CA, TCEA3, ACTL10, AR, SCUBE2, CNTN3, ARL8A, LLGL2, KATNBL1, ASH1L,
PIERCE1, BCAR4, PLA2G12A, MLPH, CEACAM7, ABHD1, MRPL51, MRPL41, EMP2, EIF1AX, PAGR1, ZG16B, MAPKAPK2, TEX19, CRACR2B, OXGR1, SNX4, RBM34, CATSPERB, KL, SELENBP1, LBP, PLPBP, PGCKA1, RND1,
TMF1, SDR16C5, PHF20, CCDC170, PRODH, LRP5L, SLC35D4, SPATA45, MRPL32, NR4A1, COG6, LOC401052, ADGRV1, PPFIA1, PEX13, FERRY3, PAFAH1B3, HSBP1L1, PPP1R3D, ATOSA, RPL22, POLB, HEXIM2

Low expression (306):
AP2A2 YARS1 MARS1 PHRF1 HNRNPUL2 SF1 GANAB TOLLIP UBR4 MEN1 PLEKHM3 PRPF8 PPT2 SP140 KCNQ1DN TRIT1 SLC39A5 HCFC1 DDB1 UBE4B EIF4G3 IPO13 SPATA31D1 SEMA6C PDE6A
MAPK1IP1L ZNF683 CSH1 SLC39A7 DHX57 PYY BAG6 CSNK1E MACF1 PLEKHM2 ODC1 NRAS MUC6 EIF4G1 APLNR GLG1 NPM3 RRP1B PSMD13 GOPC LOC100652824 SAFB MS4A12 MYCT1 NFYC
SERPIND1 NUP93 AKIRIN2 UGGT1 ZC3H7B RIC8A PPIE PTDSS2 HYOU1 ADAM17 XPO5 CD3E WDCP SSRP1 SARS1 NANOS3 ATG2A BACH1 ESYT1 EMC1 ACADS KLHL2 CPB2 CCDC28A RNH1
LOC100128554 ACOT12 BMX GVINP1 COLGALT1 MED9 FSCB FKBP1A UCP1 TM9SF4 ABCF1 CPSF7 PRRX1 VARS1 CORO1C PANK2 STX1B DHX16 WIZ TAF8 BRD4 TJAP1 SKIC2 ACOT11 BHLHE23
EXTL3 ST6GALNAC3 WDR46 NUP214 YWHAG KDM4A SLC39A14 DPF2 RNASE3 ZNF671 KDM1A CLSTN1 MICALL1 CYP26A1 NAA40 WDR93 ADAM10 CCKBR ITGB7 PDLIM7 AGPS SIGLEC16 SH2B3 CTDNEP1 PREP
PFAS PCDHGA9 UBE2U DHX38 DLGAP1 GUSBP5 SLC16A1 HLA-A CHID1 G3BP1 DCHS1 LOC284080 OR1J4 ANKH CFAP410 HNRNPH1 GEMIN5 DCTN1 MARCHF4 ZBTB9 TIMP4 KIR2DL3 CDS2 CLASP1 ELP5
HNRNPM AGPAT1 INTS5 GATD1 PAK2 FCHSD2 SPAG7 AA06 AGO1 CDC25B SLC8A2 MAGEB3 HLA-J NEU3 HS2ST1 HDGFL2 CCDC86 U2AF1 SDHAF3 SLC9A6 SLC51B DIO3 FAM168B PAPOLG OSBP
LAMC3 SF3A3 NKAIN4 RELA KHSRP SALL4 HROB TASL AATF CHAC1 SCAF8 CHERP TMEM131L CEP85L MLXIP CHRAC1 PIM1 KIDINS220 CHTF8 MYL10 TBCC MED24 SPRED2 SLC47A2 MYBBP1A
PSMB2 CKAP5 CAD HP1BP3 TSPYL4 UTS2R LOC100499194 DPYSL2 UQCC1 TSR1 CSNK2B PCBP3 PRG3 KYAT1 ZNF512 DNAJC14 LOC100507443 SEMA5A CYP21A2 FGF6 SLC25A22 FLNA ASXL1 FCER1G SPEN
MRTFA CDKAL1 CBR1 TMEM201 LOC100506379 CTNNA3 QSOX2 TTC23 SLC7A1 EDA2R KIAA0930 IGF2R ARHGEF18 CIDEC MIEF1 NEUROG1 PDIA6 C6orf89 KCNH3 FAM124B MYH9 KIFC3 UBXN7 SPTAN1 NCLN
SON SPON2 OR2W1 CEP250 TALDO1 BRD2 LOC728084 APOBEC3C ZNF775 OSBPL8 LMNTD1 RRP1 TDRD10 PFDN6 HLA-DMB KPNA5 ETV5 PHC2 TXNL4B C3orf49 PTPN23 EXOG ABL1 CDHR2 RPA1
CNNM1 NCOR1 PDE6G FAM53C PAX1 CORIN PRKACG SLC35B4 USP22 ACOT9 ANKRD26P3 CYP3A43 SPACA4 MTHFD1L LOC388692 ANKFY1 DYRK1A TIMM22 TEF TNPO3 SIRT3 WRAP53 ZNF653 AK2 IRAK2
PRKDC ZNF317 RBMY2FP DR1 CYP1A2 OLFM3
